# 'de novo' AMP biosynthetic process

Organism: Xenopus tropicalis
Source: Gene Ontology annotations
Aspect: biological process
Evidence codes: IBA biological aspect of ancestor; IEA electronic annotation

The chemical reactions and pathways resulting in the formation of adenosine monophosphate (AMP) from inosine 5'-monophosphate (IMP).

Genes annotated directly (3):
- adsl (adenylosuccinate lyase): acts upstream of or within, IEA | involved in, IBA
- adss1 (adenylosuccinate synthase 1): acts upstream of or within, IEA | involved in, IBA
- adss2 (adenylosuccinate synthase 2): acts upstream of or within, IEA | involved in, IBA

Identifier: GO:0044208
Parent terms: is a AMP biosynthetic process
